trichorhinophalangeal syndrome type I
Mus musculus, Alliance of Genome Resources disease annotations

A syndrome that is characterized by short stature, sparse hair, a bulbous nasal tip and cone-shaped epiphyses (the growing ends of bones), as well as severe generalized shortening of all finger and toe bones (brachydactyly).

Identifier: DOID:14743
Synonyms: Giedion syndrome; Sugio-Kajii syndrome; trichorhinophalangeal (TRP) syndrome 1; trichorhinophalangeal dysplasia 1; trichorhinophalangeal dysplasia type I; trichorhinophalangeal syndrome type 1
Parent terms: is a autosomal dominant disease; is a hair disease; is a Trichorhinophalangeal Syndrome
Evidence codes: IEA electronic annotation; TAS traceable author statement

Associated genes (1):
- Trps1 (transcriptional repressor GATA binding 1): implicated, TAS (Trps1<tm1.1Shiv>) PMID:12446778 | implicated via orthology, IEA based on TRPS1 (Hsa)
